Organism: Mus musculus
Source: miEAA, miRPathDB GO Cellular component mature

microRNAs (2):
mmu-miR-1904, mmu-miR-544-3p

microRNA set: extrinsic component of membrane
